Organism: Homo sapiens
Source: ChEA3 tissue library, ovary
Content: genes co-expressed with the factor in samples of this tissue

Co-expressed genes (300):
ZNF843, HLA-V, CA5A, RP11-307A17.2, MC2R, SVOP, C5AR2, RILPL2, SEPTIN7P2, GDF6, INO80C, ZNF788P, DACT3, RNFT2, USHBP1, PLA2G7, OR7D2, C4orf36, NMUR1, MORC4, TCEANC2, ST8SIA1, TNR, RPH3A, LRRC57,
ZNF670-ZNF695, ZNF445, FAM221A, ZNF766, CHST12, SAG, P2RX5-TAX1BP3, FBXO46, SLC35E3, MTRFR, ZNF554, KCTD19, RP1-296G17.3, CNR2, MOGAT3, ZNF556, KCNK6, MGC2752, ZNF713, ZC3H11D, GDPGP1, SBK1, CD300E, CRX, IGSF9,
CCNB3P1, WDR31, DPY19L2P2, TRIM56, ZPR1, FGF13, METTL2B, TMEM105, RP11-331G2.6, SLC24A4, AC136289.1, PRSS40A, NDUFV3, MUC3A, LASP1NB, ZNF483, NPFFR1, PSPN, MORN3, FTO, ZNF26, ALG11, CEACAM22P, GABRA3, POU2AF1,
GFI1B, PRR3, ZBTB8A, FRK, PLEKHM1P1, AC110926.4, FAM228B, RP11-566K19.9, PCDHA4, CACNA1A, IRGQ, SSTR2, TMEM266, CLN3, HRH2, SHOX, ZNF891, DIAPH2, CYP3A5, GTF2IP13, NTRK3, PRELP, TRIM72, TSLIG3C, GTF2IRD2,
SMG1P7, LST1, NANOG, RP11-286N22.8, PSG2, TVP23C, AC073065.3, PGBD4, ZNF726, TMEM45A, PPARGC1B, PNLIPRP1, CCDC125, ZNF677, TMEM192, CFAP97D1, ORAI2, STOML1, C2orf92, PSD4, WASH6P, BORCS8, CATIP, RPS20P22, MECOM,
TMEM212, FEM1A, AP1M1, DOCK8-AS1, GSG1, MOBP, RP11-74M13.5, YBX1P4, AC019109.1, DPPA4, NOTCH4, ZNF101, NUGGC, ZBED8, TSPAN10, WDPCP, RPP14, FAM110D, INKA2, TBC1D8B, SLC26A8, CACNA1D, CDK12, ZNF844, MPV17L,
CFLAR, RPS6KA5, BTBD7P1, BTNL9, LRRC36, DAPK2, DNASE1, GABPB2, FLI1, IQCN, E2F3P2, ZNF785, HOOK3, CDKL5, TIPE1, CCDC142, SHH, ATXN3, TRIM26, ZNF66, HELB, ATP9B, RP11-229P13.2, RP11-153I24.5, MARCHF2,
WHAMMP3, PDE10A, LRRC69, SLC17A7, LRRC37A5P, MAPKAPK5, PPP6R1, CFAP251, RREB1, RP11-74M13.4, UNC93B6, KCNB2, PCDHGA1, AGO3, ZBTB25, SLC25A34, CYSLTR1, ASTN2, CROCCP3, ZNF397, IZUMO2, SH2D3A, EBPL, RP11-10O17.1, ZBTB47,
SYNPO2L, KCNE4, GGT5, CDCP2, MYCBPAP, ST3GAL2, HES2, C3orf62, TOGARAM2, BCORL1, POU5F2, ADRB3, DHODH, HMGB1P39, NPIPB4, LTBP3, OR4A17P, TMEM191C, ADAMTSL3, ADAMTS4, PLEKHA3, RP11-347C12.3, TCF23, FCRL2, DOC2GP,
AC074019.2, RAB6C, ELMO1, RP1-76C18.1, RASEF, PCSK7, SULT1B1, KLRD1, ZNF471, ZNF566, CNPY4, TRMT9B, ATAD3C, LRMDA, LRRD1, SYBU, BCAM, CD34, NAP1L6P, CDH26, TTC7B, PPFIBP2, ZSWIM7, OLA1P2, SEC11A,
FBXO48, ZNF83, GRAMD4P3, ZNF527, ZNF273, RP11-345J4.3, CCDC157, KPNA5, AC004899.3, GNRHR2, RP11-617J18.1, SLC2A4, ZNF490, FAM241A, CDKL1, PDP2, PLCE1, HINFP, MIR9-1HG, SLAMF7, ORC4, ZNF382, HNRNPA1P54, RP11-434C1.6, MRNIP,
DNAL1, SRRM4, PHLDB1, RASA4B, LPAR4, RINL, TRIM22, ONECUT3, AGAP13P, NEGR1, KLK2, CLNS1AP1, ANKLE1, N4BP2L2, DGAT1, ADCY2, TRPV3, MCF2L2, AOPEP, KCNB1, SPIRE2, NMNAT1, AL353662.1, RP11-536C10.11, PEX26

Transcription factor: ZNF793 (zinc finger protein 793)
